Organism: Mus musculus
Source: miEAA, GO Annotations indirect mature

microRNAs (4):
- mmu-miR-223-3p
- mmu-miR-324-3p
- mmu-miR-363-5p
- mmu-miR-9-5p

microRNA set: intermediate filament-based process (GO:0045103)
